Organism: Homo sapiens
Source: Harmonizome dataset NURSA Protein-Protein Interactions
Set type: interacting protein
Association: protein-protein associations by co-occurrence of proteins in complexes recovered using IP-MS
Measurement: protein complex by immuno-precipitation followed by mass spectrometry

Genes (11):
- COLGALT1 (collagen beta(1-O)galactosyltransferase 1)
- PPFIBP1 (PPFIB scaffold protein 1)
- CAPNS1 (calpain small subunit 1)
- PLOD1 (procollagen-lysine,2-oxoglutarate 5-dioxygenase 1)
- AHNAK (AHNAK nucleoprotein)
- CUL5 (cullin 5)
- ACACA (acetyl-CoA carboxylase alpha)
- WNK1 (WNK lysine deficient protein kinase 1)
- AIMP2 (aminoacyl tRNA synthetase complex interacting multifunctional protein 2)
- CLINT1 (clathrin interactor 1)
- SYNE1 (spectrin repeat containing nuclear envelope protein 1)

Set: PLOD2
procollagen-lysine, 2-oxoglutarate 5-dioxygenase 2. The protein encoded by this gene is a membrane-bound homodimeric enzyme that is localized to the cisternae of the rough endoplasmic reticulum. The enzyme (cofactors iron and ascorbate) catalyzes the hydroxylation of lysyl residues in collagen-like peptides. The resultant hydroxylysyl groups are attachment sites for carbohydrates in collagen and thus are critical for the stability of intermolecular crosslinks. Some patients with Ehlers-Danlos syndrome type VIB have deficiencies in lysyl hydroxylase activity. Mutations in the coding region of this gene are associated with Bruck syndrome. Alternative splicing results in multiple transcript variants encoding different isoforms. [provided by RefSeq, Jul 2008] (NCBI Entrez Gene Database, 5352)
Link: http://www.ncbi.nlm.nih.gov/gene/5352
